# FOXN1 (forkhead box N1)

Organism: Homo sapiens
Source: ChEA3 tissue library, fibroblast
Content: genes co-expressed with the factor in samples of this tissue

Co-expressed genes (300):
UMOD, OR5B19P, RP11-314A15.3, ITIH6, KRTAP9-12P, ACTL9, TCP11X2, OTP, SUPT20HL2, CROCCP1, APOA5, RP11-366M4.19, RP11-402P6.2, KRT125P, PRAMEF22, TRAV3, TRIM60P13, OR6B3, GRK1, NPAP1P4, OR52N3P, RP11-59D5__B.3, VN2R1P, CICP20, FABP9,
KRTAP10-7, RP11-815J4.5, OR6C3, LPA, FAM90A12, SPZ1, TRIM53AP, OR5BB1P, ANKRD66, CICP13, KLK15, GOLGA8EP, PASD1, SPO11, OR11H2, MGAM2, SPATA31D4, ZNF541, SLC22A12, SPATA31D3, GPR42, SLC2A7, RP11-534P19.1, OR5T3, IFNA16,
RP11-88L20.1, AC005255.6, AC018880.1, HORMAD2, MARK2P13, USP17L27, USP17L28, USP17L29, USP17L30, RP11-626K17.5, MTND3P13, RP11-501H19.2, OR10G6, LIPT1P1, OPN1MW3, PNPT1P2, MTND1P28, RP11-768G3.1, AP000403.3, GARIN3, NIP7P1, UGT2B29P, NDUFS5P4, RP11-468N14.5, RP11-170L3.7,
CLUHP11, PIGPP4, SCGN, CCR2, C1QL1P1, HIRAP1, AC136352.1, AC092638.1, OR5M3, FTHL17, OR51L1, RP11-282M24.1, FATE1, RP11-182E14.1, SAGE3P, HDGFL1, GFRA4, RP11-179G8.1, GLUD1P9, OR14C36, OR8A2P, OR2T6, MTND4P5, MTND5P35, AC093063.2,
CARTPT, C16orf78, FMO10P, OR7G2, OR6C75, RP11-589N15.1, FAM24A, OR2G6, ZNF646P1, OR1M1, RP11-334E6.4, OR4F7P, RP11-399F4.1, NXF2B, LYZL2, LONRF2P2, RPL32P35, OR13A1, DNAJB8, OR5AC4P, RP11-50I19.1, THEMIS3P, OR4Q1P, PABPC1P8, RP11-434H6.2,
FAM166AP6, MED15P8, APCS, IFNL3, RP11-358N4.6, SLC20A1P3, POM121L3P, RP11-342M1.6, OR1I1, RP11-380D15.2, TRPV5, RP11-746P2.6, MTND4P27, RP4-591B8.3, NCR2, IRF5P1, UBTFL1, ABCD1P2, POTEA, OR2AP1, NPAP1P6, FAM47A, PRAMEF34P, SPATA31A6, EI24P3,
GTF2F2P2, RNF152P1, BNIP3P41, RP11-126O22.9, SLC34A1, RP11-16P20.2, SLC10A2, PAWRP1, ADAM2, AC090954.5, LYPLA1P1, MTND2P18, LA16C-60G3.6, PPIAP17, RPSAP68, PPP1R2C, RP11-548K12.5, P2RY10BP, AKAP4, PRR35, FABP3P2, FAM187B2P, LCN8, IL17A, RP11-692E14.1,
FMR1NB, SPATA31F2P, KRT18P50, RP11-104C4.2, RP11-104H15.12, SIGLEC12, HSD3BP2, RP11-339F13.2, GAS2L1P1, MAGEB1, GRAMD4P2, VN2R3P, RFPL3, AGR3, OR51I2, RP3-477O4.5, CTAGE16P, RP11-457I16.4, PRAMEF15, ELOA3DP, TMPRSS11GP, BRS3, GUCY2F, OR4K15, TRIM60P15,
CTD-2014B16.1, CRP, SPATA31D5P, SPRR2B, TLK1P1, STRCP1, RP11-41L14.1, OR2AG1, POM121L1P, CICP5, LGALS9B, RARRES2P1, RP3-431A14.4, SLC6A5, PPP1R26P3, LILRA1, OR4E1, TSPO2, ACTG1P22, BPIFA4P, FOXD4L6, PARVG, RP11-344N17.9, AC018892.9, TMEM174,
C11orf40, KNCN, RP11-131O15.2, ENTR1P1, AVPR2, OR5BR1P, RP11-54P19.1, DUX4L34, PDHA2, MTND1P5, CICP11, VWC2L, BX842568.2, TMEM82, PPP4R3C, RAB28P2, MAP3K19, KYNUP2, CENPIP1, RP11-64C12.7, CNTN2, CRISP1, HK3, RP11-216N14.5, SLC66A2P1,
RP11-433P17.1, ENPP7P11, RP11-486O13.5, AC013444.1, TLX1, CTD-2501O3.2, IL17REL, RPSAP34, OR6P1, AFM, OR10J5, MIOXP1, CTC-429C10.7, LACTBL1, MTND4P23, TRBV7-8, BPIFB6, RP11-795A2.2, DUX4L18, CTD-2649C14.1, CYP2C19, KRTAP6-3, ZSWIM5P3, OR2Z1, ABC9-43961700F1.1,
TLR12P, RP11-275N1.3, RP11-529A4.15, RP11-338N12.1, CTD-3073N11.7, KRTAP8-3P, OR51S1, RP11-10G15.4, RP11-746P2.3, OR5BM1P, DUX4L28, WBP1LP11, IGKV2OR22-3, IGHV3OR16-7, RP11-684B2.5, RP11-93B21.1, MTCYBP21, MTND1P24, ZNF114P1, RP4-552O12.1, OR5BK1P, HSFY1P1, TRBV17, TRIM49B, OR4C15
